# E-Selectin

Organism: Homo sapiens
Source: Enrichr library PhenGenI Association 2021
Set type: genes mapped to variants associated with a trait
Resource: https://www.ncbi.nlm.nih.gov/gap/phegeni

Genes (85):
LINC01099, SDC4, OBP2B, FNBP1L, FOXI2, RPL21P93, ADAMTS13, RPSAP29, EGF, CD83, PARP3, CELF2, LINC01111, NPM1P22, MRPL35P1, FABP5P1, MIR4445, RPL19P8, CYB5AP5, PKD1L2, SYT6, TPBG, CEMIP, TRV-CAC14-1, TNRC6B,
GIT2, TMEM217, MARK2P11, PDCD1LG2, GARIN3P1, PARD3B, VIT, TLNRD1, SLC2A6, STKLD1, ARSJ, OR7E111P, CEP131, CAAP1, RNA5SP208, ITPR1, MBNL2, RPS8P3, ALOX5, ADAMTSL2, CACFD1, ANP32BP3, EGOT, CNGB1, DCC,
KRT19P3, KLF5, ARHGAP24, LYZL1, TRPM3, RIC1, GYPC, C12orf76, CAMK2D, YWHAZP2, MRPL57P1, SURF4, RBBP4P6, OR7K1P, ABO, EDIL3, PRPS1P1, LOC102723944, NPS, UBE3D, EBF1, CYFIP1, NAV1, FIGN, SURF6,
ADGRB3, RRP9, ABHD17C, TUBGCP3, MRPS27, PIM1, LCN1P1, GBGT1, SPACA7, PVALEF
